Transposition of the great arteries
Homo sapiens, Enrichr library Rare Diseases GeneRIF Gene Lists

Set type: genes associated with a disease
Resource: https://www.ncbi.nlm.nih.gov/gene/about-generif

Genes (41):
- NKX2-5 (NK2 homeobox 5)
- NKX2-6 (NK2 homeobox 6)
- MEF2C (myocyte enhancer factor 2C)
- GDF1 (growth differentiation factor 1)
- EVC (EvC ciliary complex subunit 1)
- MESP1 (mesoderm posterior bHLH transcription factor 1)
- CDH2 (cadherin 2)
- GPC3 (glypican 3)
- GJA1 (gap junction protein alpha 1)
- IRX1 (iroquois homeobox 1)
- TGFBR2 (transforming growth factor beta receptor 2)
- ISL1 (ISL LIM homeobox 1)
- MOSPD1 (motile sperm domain containing 1)
- NPPB (natriuretic peptide B)
- DICER1 (dicer 1, ribonuclease III)
- CFC1 (cryptic, EGF-CFC family member 1)
- HAND1 (heart and neural crest derivatives expressed 1)
- MED29 (mediator complex subunit 29)
- F7 (coagulation factor VII)
- NPHP4 (nephrocystin 4)
- TBX20 (T-box transcription factor 20)
- MED13L (mediator complex subunit 13L)
- ZFPM2 (zinc finger protein, FOG family member 2)
- TNNT2 (troponin T2, cardiac type)
- GATA6 (GATA binding protein 6)
- PITX2 (paired like homeodomain 2)
- ANXA5 (annexin A5)
- EVC2 (EvC ciliary complex subunit 2)
- MEGF8 (multiple EGF like domains 8)
- MIR423 (microRNA 423)
- AGT (angiotensinogen)
- TGFB1 (transforming growth factor beta 1)
- GATA4 (GATA binding protein 4)
- TF (transferrin)
- ZIC3 (Zic family zinc finger 3)
- VEGFA (vascular endothelial growth factor A)
- DNMT1 (DNA methyltransferase 1)
- NR2F2 (nuclear receptor subfamily 2 group F member 2)
- BMPR2 (bone morphogenetic protein receptor type 2)
- APOE (apolipoprotein E)
- FOXC1 (forkhead box C1)
